# abnormal blood gas level

Organism: Mus musculus (genes given as human orthologs)
Source: Harmonizome dataset MPO Gene-Phenotype Associations
Set type: phenotype
Association: gene-phenotype associations from phenotyping studies of knockout mice
Measurement: association by various assays depending on phenotype

An abnormality of the partial pressure of oxygen or carbon dioxide in the arterial blood. (Human Phenotype Ontology, HP_0012415)

Genes (7):
COL1A1, EDN1, EDNRB, LHX4, MUC5B, SOD2, TNFRSF1B

Link: http://www.informatics.jax.org/searches/Phat.cgi?id=MP:0002329
